Phenotype: hemosiderosis
Species: Mus musculus
Database: Mouse Genome Informatics, Mammalian Phenotype annotations of single-gene genotypes
Description: condition in which there is a generalized increase in the iron stores of body tissues, particularly of liver and the reticuloendothelial system, without demonstrable tissue damage
Identifier: MP:0005639
Synonyms: haemosiderosis
Parent terms: is a increased iron level

Genes whose perturbation gives this phenotype (11):
- Ank1 (ankyrin 1, erythroid): Ank1<nb>/Ank1<nb> PMID:1391963
- Cbs (cystathionine beta-synthase): Cbs<tm1Unc>/Cbs<tm1Unc> PMID:7878023
- Cebpb (CCAAT/enhancer binding protein beta): Cebpb<tm1Vpo>/Cebpb<tm1Vpo> PMID:7744000
- Epo (erythropoietin): Epo<Tg(TAg/Epo)134.3LCPjr>/Epo<Tg(TAg/Epo)134.3LCPjr> PMID:12239150
- Foxp3 (forkhead box P3): Foxp3<sf>/Y PMID:2053595
- Hamp (hepcidin antimicrobial peptide): Hamp<tm1Svl>/Hamp<tm1Svl> PMID:16574947
- Picalm (phosphatidylinositol binding clathrin assembly protein): Picalm<tm1Towa>/Picalm<tm1Towa> PMID:22363754
- Pklr (pyruvate kinase liver and red blood cell): Pklr<slc>/Pklr<slc> PMID:7492793
- Prdx2 (peroxiredoxin 2): Prdx2<tm1Yu>/Prdx2<tm1Yu> PMID:12586629
- Spta1 (spectrin alpha, erythrocytic 1): Spta1<sph-ha>/Spta1<sph-ha> PMID:8355480
- Tk1 (thymidine kinase 1): Tk1<tm1Vnd>/Tk1<tm1Vnd> PMID:12559842
